Organism: Candida albicans SC5314
Source: Candida Genome Database phenotype annotations

Genes whose perturbation gives this phenotype (1):
- EDC3 (Edc3p): null, homozygous diploid, classical genetics PMID:25158786

Phenotype: resistance to chemicals: increased (acetic acid)
Parent terms: is a resistance to chemicals: increased
